# peptidyl-cysteine S-trans-nitrosylation (GO:0035606)

Organism: Homo sapiens
Source: miEAA, GO Annotations indirect mature

microRNAs (34):
- hsa-let-7b-5p
- hsa-miR-106b-3p
- hsa-miR-1204
- hsa-miR-1229-3p
- hsa-miR-132-5p
- hsa-miR-149-5p
- hsa-miR-17-3p
- hsa-miR-17-5p
- hsa-miR-196a-5p
- hsa-miR-218-5p
- hsa-miR-23b-3p
- hsa-miR-25-3p
- hsa-miR-296-3p
- hsa-miR-29b-2-5p
- hsa-miR-29c-3p
- hsa-miR-320a-3p
- hsa-miR-324-3p
- hsa-miR-331-3p
- hsa-miR-342-5p
- hsa-miR-423-5p
- hsa-miR-4252
- hsa-miR-4679
- hsa-miR-4701-5p
- hsa-miR-484
- hsa-miR-501-5p
- hsa-miR-588
- hsa-miR-615-3p
- hsa-miR-644a
- hsa-miR-766-3p
- hsa-miR-769-3p
- hsa-miR-877-3p
- hsa-miR-92a-3p
- hsa-miR-93-5p
- hsa-miR-96-5p
